Organism: Gallus gallus
Source: Gene Ontology annotations
Aspect: biological process
Evidence codes: IBA biological aspect of ancestor; IDA direct assay; IEA electronic annotation; ISS sequence or structural similarity

Genes annotated directly (5):
- FAM53A (family with sequence similarity 53 member A): involved in, IBA | acts upstream of or within, IDA PMID:11984880
- HIKESHI (Hikeshi, heat shock protein nuclear import factor): involved in, ISS; IBA; IEA
- IPO4 (importin 4): involved in, IEA; IBA
- IPO5 (importin 5): involved in, IEA; IBA
- RAN (RAN, member RAS oncogene family): involved in, ISS; IBA; IEA

Genes annotated directly: involved in, IEA (23):
- AKIRIN2 (akirin 2)
- APPL2 (adaptor protein, phosphotyrosine interacting with PH domain and leucine zipper 2)
- ATF2 (activating transcription factor 2)
- E2F3 (E2F transcription factor 3)
- EIF4ENIF1 (eukaryotic translation initiation factor 4E nuclear import factor 1)
- GPN1 (GPN-loop GTPase 1)
- KPNA1 (karyopherin subunit alpha 1)
- KPNA2 (karyopherin subunit alpha 2)
- KPNA3 (karyopherin subunit alpha 3)
- KPNA4 (karyopherin subunit alpha 4)
- KPNA5 (karyopherin subunit alpha 5)
- KPNA6 (karyopherin subunit alpha 6)
- KPNA7 (karyopherin subunit alpha 7)
- KPNB1 (karyopherin subunit beta 1)
- NOTCH1 (notch 1)
- PHB2 (prohibitin 2)
- SNUPN (snurportin 1)
- SQSTM1 (sequestosome 1)
- STAT3 (signal transducer and activator of transcription 3)
- STK4 (serine/threonine kinase 4)
- TERT (telomerase reverse transcriptase)
- TNPO1 (transportin 1)
- TPR (translocated promoter region, nuclear basket protein)

Genes annotated directly: involved in, IBA (19):
FAM53B IPO11 IPO7 IPO8 NUP107 NUP133 NUP153 NUP155 NUP160 NUP214 NUP50 NUP62CL NUP85 NUP88 NUP93 NUP98 POM121C PTTG1IP2 SPRN

Genes annotated directly: involved in, IBA; IEA (8):
PTTG1IP, IPO9, IPO13, NUP188, HEATR3, TNPO3, NUTF2, PRICKLE1

Further genes annotated to more specific terms (2):
- LOC776067 (E3 SUMO-protein ligase RanBP2-like)
- NUP35 (nucleoporin 35)

GO term: protein import into nucleus
The directed movement of a protein from the cytoplasm to the nucleus.
Identifier: GO:0006606
Synonyms: establishment of protein localization to nucleus; protein import into cell nucleus; protein nucleus import; protein transport from cytoplasm to nucleus
Parent terms: is a intracellular protein transport; is a protein localization to nucleus; is a import into nucleus; is a establishment of protein localization to organelle
Child terms with annotated genes: NLS-bearing protein import into nucleus (9); ribosomal protein import into nucleus (1)
